Set: intracellular receptor signaling pathway
Species: Homo sapiens
Database: Harmonizome dataset GO Biological Process Annotations 2015
Description: Any series of molecular signals initiated by a ligand binding to an receptor located within a cell. (Gene Ontology, GO_0030522)
Link: http://amigo.geneontology.org/amigo/term/GO:0030522
Set type: biological process

Genes (181):
MEFV, PPARD, RHOXF1, CALR, KMT2E, TRAF6, MED12, NR1H2, UBA52, MED30, ARID1A, RIPK2, NR1D1, CYP24A1, MED16, BCL2L1, SUGT1, NR6A1, POU4F2, PML, IRF7, CARD9, LSM14A, PMEPA1, AIM2,
THRAP3, NR5A2, MAP3K7, NKX3-1, UBE3A, UBR5, CASP8, ESR1, IKBKB, CCNE1, NR2F6, SAFB, NR4A2, RAN, IKBKG, MAVS, NR5A1, TAF7, RBFOX2, CHUK, NR4A1, PADI2, PHB1, RNF34, PPARG,
CASP1, NFKBIA, GPER1, TXN, NLRC4, HNF4A, RORA, UBB, MED1, FKBP4, UBE2N, IRF3, EGLN2, THRA, PLPP1, SLA2, CRY1, HNF4G, TAB1, MED13, IRAK2, RXRB, CTNNB1, VDR, CDK7,
UBC, FHL2, NR2F1, PIAS1, TAB3, NR3C1, NR1H3, DEFA3, ARNT, ALOXE3, ITCH, GRIP1, SRC, ESR2, DNAJA1, IFIH1, SNW1, CYP26B1, CARM1, NLRP1, RARB, NR2F2, SCGB2A1, TADA3, TGFB1I1,
KDM3A, CYP26A1, NR1I3, NEDD4, TBX1, KLF9, PYCARD, PTF1A, MED24, MED14, JAK2, TAB2, YWHAH, NCOA4, RNF4, NLRP3, NOD2, NCOA2, PPARGC1A, RNF14, ESRRB, AHR, HSP90AB1, DAXX, PDK3,
NCOA1, RARA, PPARA, AR, THRB, P2RX7, RIGI, NOD1, PGR, MED4, PTGER3, NR4A3, NR1D2, RPS27A, NCOA3, NR0B1, CYLD, RXRA, DDX54, NR1I2, TXNIP, MED17, BRD8, ALDH1A2, RB1,
RORC, PIM1, GLMP, NR1H4, APP, BCL2, IRAK1, MAP2K6, CALCOCO1, STAT3, TNFAIP3, ESRRG, ACTN4, NR2E3, PIAS2, RXRG, KAT5, PPARGC1B, PANX1, TRIP4, RELA, ESRRA, NCOA6, CRY2, BRCA1,
PSTPIP1, NRIP1, NOTCH2, OTULIN, RARG, DCBLD2
